Abnormal Intestinal Epithelium Morphology MP:0000488
Mus musculus, Enrichr library MGI Mammalian Phenotype Level 4 2024

Set type: genes associated with a phenotype
Resource: http://www.informatics.jax.org/

Genes (53):
Inava, Nherf1, Il10, Epcam, Ttll3, Ep300, Anxa1, Cbfa2t2, E2f4, Tlr2, Elf3, Krt8, Lepr, Mir10b, Nkx2-3, Pglyrp4, Pitpna, Pik3cd, Cyld, Retnlb, Ush1c, Pglyrp1, Arhgap17, Prkdc, Pglyrp2,
Myo5b, Abcb1b, Lep, Il4ra, Fam3d, Lama5, Mycn, Usp22, Tff3, Ap1m2, Map3k14, Rag2, Lypd8, Il2, Vdr, Pls1, Klf4, Pglyrp3, Ccne1, Foxl1, Ndst4, B4galt1, Ighm, Tcf7l2, Fgf10,
Runx1t1, Rnf186, Ezr
